GO term: MHC class I protein complex
Species: Danio rerio
Database: Gene Ontology annotations
Description: A transmembrane protein complex composed of a MHC class I alpha chain and an invariant beta2-microglobin chain, and with or without a bound peptide antigen. Class I here refers to classical class I molecules.
Identifier: GO:0042612
Parent terms: is a MHC protein complex
Aspect: cellular component
Evidence codes: IEA electronic annotation

Genes annotated directly (1):
- b2m (beta-2-microglobulin): part of, IEA
